Organism: Homo sapiens
Source: DIANA-TarBase v9

Targets supported by HITS-CLIP (75):
WASF2, PPT1, EVI5, TNR, NFIX, UACA, NISCH, MAP4K3, CACNB4, EFNB2, DOCK3, BUD31, PHYHIPL, GPR158, CLTC, NDFIP1, IDS, PHC3, ENSG00000241489, GPCPD1, G3BP2, RHOB, SYNJ1, SORBS2, ZNF234,
SPRING1, INTS8, MYH9, RGS7, KLHL3, SLC6A7, GAPDH, CDH7, SMIM48, NLK, PGK1, SCAF11, STXBP3, SLC6A11, WDR26, PPME1, NKIRAS1, FAM13C, ARMCX3, ADGRL3, EDIL3, MAPT, PRPS1, MAP3K3, HAPSTR1,
RANBP6, HECTD1, TRIM28, ANKS1B, STRN, MAP1B, JPH1, PSD3, ITGAV, SGIP1, TMED2, PPM1A, PPP1CB, TLE4, GNAI1, GPR162, TMEM59, PRPF8, GNAS, CCDC85A, PTPRD, FMR1, TMEM178A, PLXNA4, TTC3

microRNA: hsa-miR-4426
